Organism: Schizosaccharomyces pombe
Source: Gene Ontology annotations
Aspect: biological process
Evidence codes: IBA biological aspect of ancestor; IEA electronic annotation

Genes annotated directly (2):
- SPOM_SPCC18.10 (pyridoxine-pyridoxal-pyridoxamine kinase): involved in, IEA; IBA
- SPOM_SPAC6F6.11C (pyridoxine-pyridoxal-pyridoxamine kinase): involved in, IEA; IBA

GO term: pyridoxal 5'-phosphate salvage
Any process that generates pyridoxal 5'-phosphate, the active form of vitamin B6, from derivatives of it without de novo synthesis.
Identifier: GO:0009443
Synonyms: pyridoxal 5' phosphate salvage
Parent terms: is a pyridoxal 5'-phosphate biosynthetic process; is a metabolic compound salvage
